# acetoacetate-CoA ligase activity

Organism: Rattus norvegicus
Source: Gene Ontology annotations
Aspect: molecular function
Evidence codes: IBA biological aspect of ancestor; IDA direct assay; IEA electronic annotation; NAS non-traceable author statement

Catalysis of the reaction: acetoacetate + ATP + CoA = acetoacetyl-CoA + AMP + diphosphate + H+.

Genes annotated directly (1):
- Aacs (acetoacetyl-CoA synthetase): enables, NAS PMID:10682835; IDA PMID:3082367; IEA; IBA

Identifier: GO:0030729
Synonyms: acetoacetyl-CoA synthetase activity
Parent terms: is a CoA-ligase activity
